# RNA 2'-O-methyltransferase activity

Organism: Pseudomonas aeruginosa PAO1
Source: Gene Ontology annotations
Aspect: molecular function
Evidence codes: IEA electronic annotation

Catalysis of the reaction: S-adenosyl-L-methionine + RNA = S-adenosyl-L-homocysteine + RNA containing 2'-O-methylribonucleotide.

Genes annotated directly (3):
- PA4422 (hypothetical protein): enables, IEA
- PA4936 (23S rRNA (guanosine(2251)-2'-O)-methyltransferase RlmB): enables, IEA
- PA1563 (23S rRNA (cytidine(2498)-2'-O)-methyltransferase RlmM): enables, IEA

Further genes annotated to more specific terms (1):
- ftsJ (cell division protein FtsJ)

Identifier: GO:0062105
Parent terms: is a O-methyltransferase activity; is a RNA methyltransferase activity
Child terms with annotated genes: rRNA (uridine-2'-O-ribose)-methyltransferase activity (1); rRNA (guanosine-2'-O-ribose)-methyltransferase activity (1); rRNA (cytosine-2'-O-ribose)-methyltransferase activity (2)
